Gene list: positive regulation of brood size (GO:0090727)
Species: Caenorhabditis elegans
Database: WormEnrichr library Coexpression Predicted GO Biological Process 2018
Set type: genes predicted for the term from their co-expression with genes already linked to it

Genes (96):
- ani-1 (Anillin-like protein 1)
- apc-1 (Anaphase-promoting complex subunit 1)
- brc-1 (Breast cancer type 1 susceptibility protein homolog;RING-type E3 ubiquitin transferase BRCA1)
- bub-3 (Mitotic checkpoint protein bub-3)
- capg-1 (Condensin complex subunit capg-1)
- cdl-1 (Histone RNA hairpin-binding protein)
- cdt-1 (CDT1 Geminin-binding domain-containing protein)
- cdt-2 (WD_REPEATS_REGION domain-containing protein)
- ced-3 (Cell death protein 3 subunit p17)
- ced-4 (Cell death protein 4)
- ced-9 (Apoptosis regulator ced-9)
- chk-1 (Serine/threonine-protein kinase chk-1)
- crn-1 (Flap endonuclease 1)
- ctf-4 (WDHD1/CFT4 second beta-propeller domain-containing protein)
- cya-1 (G2/mitotic-specific cyclin-A1)
- cye-1 (G1/S-specific cyclin-E)
- cyk-4 (Rac GTPase-activating protein 1)
- dna-2 (DNA replication ATP-dependent helicase/nuclease DNA2)
- dog-1 (Helicase ATP-binding domain-containing protein)
- dpl-1 (Transcription factor dpl-1)
- dscc-1 (Sister chromatid cohesion protein DCC1)
- dsh-2 (DiSHevelled related)
- ect-2 (Protein ECT2)
- efl-1 (E2F/DP family winged-helix DNA-binding domain-containing protein)
- emb-5 (Suppressor of Ty 6 homolog)
- fcd-2 (FANCD2)
- hat-1 (Histone acetyltransferase type B catalytic subunit)
- hcp-1 (HoloCentric chromosome binding Protein)
- hcp-4 (HoloCentric chromosome binding Protein)
- hcp-6 (Condensin-2 complex subunit hcp-6)
- hel-1 (Spliceosome RNA helicase DDX39B homolog)
- him-1 (Structural maintenance of chromosomes protein 1)
- hsr-9 (Protein hsr-9)
- icp-1 (Inner centromere protein ARK-binding domain-containing protein)
- ifet-1 (Translational repressor ifet-1)
- imb-2 (Importin N-terminal domain-containing protein)
- isw-1 (Chromatin-remodeling complex ATPase chain isw-1)
- kle-2 (Condensin-2 complex subunit kle-2)
- lem-4 (Ankyrin repeat and LEM domain-containing protein 2 homolog)
- let-418 (Protein let-418)
- lex-1 (Tat-binding homolog 7)
- lig-1 (DNA ligase 1)
- lin-53 (putative histone-binding protein lin-53)
- lin-54 (CRC domain-containing protein;Protein lin-54)
- mcd-1 (Modifier of cell death)
- mcm-10 (Protein MCM10 homolog)
- mcm-4 (DNA replication licensing factor mcm-4)
- mcm-7 (DNA replication licensing factor MCM7)
- mel-28 (Protein mel-28)
- mes-4 (Histone-lysine N-methyltransferase mes-4)
- mys-2 (Histone acetyltransferase)
- ndc-80 (Kinetochore protein ndc-80)
- npp-10 (Nuclear pore complex protein Nup98)
- npp-3 (Nuclear Pore complex Protein)
- npp-7 (RanBP2-type domain-containing protein)
- npp-8 (Nucleoporin Nup133/Nup155-like C-terminal domain-containing protein;Nucleoporin Nup133/Nup155-like N-terminal domain-containing protein;Nucleoporin_N domain-containing protein)
- panl-3 (PAN2-PAN3 deadenylation complex subunit PAN3)
- par-2 (RING-type domain-containing protein)
- pbrm-1 (Bromo domain-containing protein;HMG box domain-containing protein)
- phf-10 (PHD finger protein 10;PHD-type domain-containing protein)
- pig-1 (Maternal embryonic leucine zipper kinase)
- plk-1 (Serine/threonine-protein kinase plk-1)
- pola-1 (DNA polymerase)
- pold-1 (DNA polymerase delta catalytic subunit)
- pole-1 (DNA polymerase epsilon catalytic subunit)
- pri-1 (DNA primase small subunit)
- pup-2 (PAP-associated domain-containing protein)
- rha-1 (ATP-dependent RNA helicase A;RNA helicase)
- rnr-1 (Ribonucleoside-diphosphate reductase large subunit)
- sas-6 (Spindle assembly abnormal protein 6)
- scc-1 (Sister chromatid cohesion protein 1)
- scc-3 (Cohesin subunit scc-3)
- sep-1 (Separin homolog sep-1)
- set-1 (Histone-lysine N-methyltransferase set-1;SET domain-containing protein)
- set-2 (Histone-lysine N-methyltransferase set-2)
- sex-1 (Steroid hormone receptor family member cnr14)
- skp-1 (mammalian SKIP (Ski interacting protein) homolog)
- slx-1 (Structure-specific endonuclease subunit SLX1 homolog)
- smc-4 (Structural maintenance of chromosomes protein 4)
- spd-1 (Protein regulator of cytokinesis 1)
- spdl-1 (Spindly-like protein spdl-1)
- swsn-1 (SANT domain-containing protein;SWI/SNF complex subunit SMARCC2;SWIRM-assoc_1 domain-containing protein)
- swsn-2.2 (SWI/SNF chromatin-remodeling accessory subunit 2)
- sys-1 (Beta-catenin homolog sys-1)
- tam-1 (RING-type domain-containing protein)
- tim-1 (Protein timeless homolog)
- tipn-1 (Protein TIPIN homolog)
- top-2 (DNA topoisomerase 2 top-2)
- ulp-2 (Ubiquitin-like protease 2;Ubiquitin-like protease family profile domain-containing protein)
- unc-59 (Septin)
- unc-61 (Septin;Septin-type G domain-containing protein)
- ung-1 (Uracil-DNA glycosylase)
- wee-1.3 (Membrane-associated tyrosine- and threonine-specific cdc2-inhibitory kinase wee-1.3)
- wrm-1 (Armadillo repeat-containing protein wrm-1)
- zen-4 (Kinesin-like protein)
- zipt-2.4 (Zinc transporter ZIP3)
